Organism: Homo sapiens
Source: Rat Genome Database disease ontology annotations
Evidence codes: EXP inferred from experiment; IEP expression pattern; ISO sequence orthology

Genes annotated directly (2):
- CD36 (CD36 molecule (CD36 blood group)): IEP PMID:24808360 | treatment, ISO PMID:24808360
- S100B (S100 calcium binding protein B): EXP from CTD PMID:19027832; ISO PMID:19147496

Further genes annotated to more specific terms (10):
PURA, KCNN4, MDM2, GP6, PLAT, ZEB2, TRPM4, SPTLC1, EPO, F7

Disease: Hematoma
A collection of blood outside the BLOOD VESSELS. Hematoma can be localized in an organ, space, or tissue.
Identifier: DOID:9006013
Synonyms: Hematomas
Parent terms: is a Hemorrhage
Child terms with annotated genes: Spinal Epidural Hematoma (1); Subdural Hematoma (10)
